Set: CLDND1
Species: Homo sapiens
Database: Enrichr library BioPlex 2017
Set type: proteins that physically interact with the named protein or belong to its complex
Resource: http://bioplex.hms.harvard.edu/

Genes (18):
B4GALT4, BMPR1A, CD93, ENTREP1, GOLGA7, GYPA, HAVCR2, KIAA2013, LYPD3, MAN1A1, MAN1A2, MT-CYB, SLC44A5, STX7, TMEFF1, VNN2, ZDHHC5, ZDHHC8
